Organism: Rattus norvegicus
Source: Gene Ontology annotations
Aspect: molecular function
Evidence codes: EXP inferred from experiment; IBA biological aspect of ancestor; IDA direct assay; IEA electronic annotation; ISO sequence orthology

Genes annotated directly (4):
- Enpp2: enables, EXP PMID:12119361; EXP PMID:12633853; EXP PMID:21240271; IDA PMID:24747415; 7 more
- Gna11 (G protein subunit alpha 11): enables, IDA PMID:21812758
- Gnaq (G protein subunit alpha q): enables, IDA PMID:21812758
- Gnb1 (G protein subunit beta 1): enables, IDA PMID:21812758

GO term: alkylglycerophosphoethanolamine phosphodiesterase activity
Catalysis of the reaction: H2O + 1-alkyl-sn-glycero-3-phosphoethanolamine = ethanolamine + 1-alkyl-sn-glycerol 3-phosphate.
Identifier: GO:0047391
Parent terms: is a phosphoric diester hydrolase activity
